Organism: Drosophila melanogaster
Source: Alliance of Genome Resources curated wild-type expression

Genes expressed here (1):
- tau (tau): (embryonic stage 17, RNA in situ) PMID:11578871; (embryonic stage 16, immunohistochemistry) PMID:11578871; 3 more

Structure: prothoracic dorsal triscolopidial chordotonal organ dch3
Triscolopidial chordotonal organ located in the dorsal sensory cluster of the embryonic/larval prothoracic segment.
Identifier: FBbt:00002734
Synonyms: dch3x
Parent terms: is a larval sense organ; is a chordotonal organ of prothoracic segment; is a triscolopidial chordotonal organ; part of larval prothoracic dorsal sensory cluster
